Organism: Mus musculus
Source: miEAA, GO Annotations indirect mature

microRNAs (5):
mmu-miR-17-5p, mmu-miR-34b-5p, mmu-miR-425-5p, mmu-miR-19b-3p, mmu-miR-30e-5p

microRNA set: nociceptin receptor activity (GO:0001626)
